microRNA set: GO0031514 motile cilium
Species: Mus musculus
Database: miEAA, miRWalk GO mature

microRNAs (5):
mmu-miR-15a-5p, mmu-miR-223-3p, mmu-miR-340-5p, mmu-miR-362-5p, mmu-miR-9-5p
